Relations of Homo sapiens RSRC1 in MSigDB transcription factor motif sets, through Pathway Commons

RSRC1 has its expression controlled by HOXA4; LEF1; NFE2L1; NKX2-1; NR3C1; REPIN1; TCF3; TFAP4.